Disease: granulosa cell tumor
Species: Rattus norvegicus
Database: Rat Genome Database disease ontology annotations
Description: A sex cord-gonadal stromal tumor that has material basis in granulosa cells and arises from the sex cord stroma.
Identifier: DOID:2999
Synonyms: cancer of granulosa cells; Granulosa Cell Cancer; Granulosa Cell Cancers; granulosa cell neoplasm; Granulosa Cells Cancer; Granulosa Cells Cancers
Parent terms: is a sex cord-gonadal stromal tumor; is a ovarian cancer
Child terms with annotated genes: testicular granulosa cell tumor (4)
Evidence codes: ISO sequence orthology; ISS sequence or structural similarity

Genes annotated directly (24):
- Amh (anti-Mullerian hormone): disease progression, ISO PMID:19359032
- Ptgs2 (prostaglandin-endoperoxide synthase 2): ISO PMID:11994539
- Bmp4 (bone morphogenetic protein 4): ISO PMID:16488995
- Mgmt (O-6-methylguanine-DNA methyltransferase): ISO PMID:14970867
- Lhcgr (luteinizing hormone/choriogonadotropin receptor): ISO PMID:11994539; ISO PMID:15967102
- Kit (KIT proto-oncogene receptor tyrosine kinase): ISO PMID:18028988
- Fshr (follicle stimulating hormone receptor): ISO PMID:11994539
- St14 (ST14 transmembrane serine protease matriptase): ISO PMID:16439987
- Foxl2 (forkhead box L2): ISS from MouseDO
- Cmklr1 (chemerin chemokine-like receptor 1): ISO from CTD PMID:29653259
- Cdkn2b (cyclin-dependent kinase inhibitor 2B): ISO PMID:12203782
- Prkar2b (protein kinase cAMP-dependent type II regulatory subunit beta): ISO PMID:11994539
- Ccnd2 (cyclin D2): ISO PMID:11994539
- Cdkn2a (cyclin-dependent kinase inhibitor 2A): ISO PMID:12203782
- Wif1 (Wnt inhibitory factor 1): ISO PMID:16488995
- Fhit (fragile histidine triad diadenosine triphosphatase): ISO PMID:15574200
- Lepr (leptin receptor): ISO from CTD PMID:28861689
- Fancf (FA complementation group F): disease progression, ISO PMID:15574200 | susceptibility, ISO PMID:21915857
- Sgk1 (serum/glucocorticoid regulated kinase 1): ISO PMID:11994539
- Smad1 (SMAD family member 1): ISO PMID:17967875
- Rarres2 (retinoic acid receptor responder 2): ISO from CTD PMID:29653259
- Ctnnb1 (catenin beta 1): ISO PMID:16488995; ISS from MouseDO
- Vegfa (vascular endothelial growth factor A): ISO PMID:19524286
- Smad5 (SMAD family member 5): ISO PMID:17967875

Further genes annotated to more specific terms (4):
- Akt1 (AKT serine/threonine kinase 1)
- Dicer1 (dicer 1 ribonuclease III)
- Gnas (GNAS complex locus)
- Tert (telomerase reverse transcriptase)
